Other types of O-glycan biosynthesis
Saccharomyces cerevisiae, YeastEnrichr library KEGG 2019

Set type: genes taking part in a curated pathway

Genes (13):
- KRE2 (alpha-1,2-mannosyltransferase KRE2)
- KTR1 (alpha-1,2-mannosyltransferase KTR1)
- KTR3 (mannosyltransferase KTR3)
- MNN1 (alpha-1,3-mannosyltransferase MNN1)
- MNT2 (alpha-1,3-mannosyltransferase MNT2)
- MNT3 (alpha-1,3-mannosyltransferase MNT3)
- PMT1 (dolichyl-phosphate-mannose-protein mannosyltransferase PMT1)
- PMT2 (dolichyl-phosphate-mannose-protein mannosyltransferase PMT2)
- PMT3 (dolichyl-phosphate-mannose-protein mannosyltransferase PMT3)
- PMT4 (dolichyl-phosphate-mannose-protein mannosyltransferase)
- PMT5 (putative dolichyl-phosphate-mannose-protein mannosyltransferase PMT5)
- PMT6 (dolichyl-phosphate-mannose-protein mannosyltransferase PMT6)
- PMT7 (putative dolichyl-phosphate-mannose--protein mannosyltransferase)
